Organism: Homo sapiens
Source: Enrichr library huMAP
Set type: proteins that physically interact with the named protein or belong to its complex
Resource: http://proteincomplexes.org/

Genes (90):
BRIX1, CCDC137, CCDC86, CHLSN, DDX18, DDX21, DDX24, DDX27, DDX31, DDX56, DHX30, DHX57, DKC1, EBNA1BP2, FTSJ3, FYTTD1, GAR1, GLYR1, GNL2, GNL3, GTPBP4, GZF1, HERC5, IGF2BP3, IMP3,
IMP4, KNOP1, KRI1, LARP1, LARP7, LIN28B, LLPH, LYAR, MOV10, MPHOSPH10, MYBBP1A, MYEF2, NIFK, NIP7, NKRF, NOC3L, NOL12, NOP16, NOP53, NOP56, NSA2, NSD2, NVL, PABPC4, PES1,
POP1, PPAN, PURA, RBM19, RBM28, RBM34, REXO4, RPF2, RPL15, RPL17, RPL26, RPL26L1, RPL36A, RPL7L1, RPS13, RPS24, RPS5, RRP12, RRP1B, RRP8, RRP9, RRS1, RSL1D1, RSL24D1, SF3B2,
SRP72, SRRM1, STAU2, SURF6, TENT4B, TSR1, TTF1, UPF1, XRN2, ZC3H8, ZC3HAV1, ZCCHC3, ZNF22, ZNF512, ZNF771

Gene set: HP1BP3
